Organism: Homo sapiens
Source: miEAA, GO Annotations indirect mature

microRNAs (12):
- hsa-miR-192-5p
- hsa-miR-335-5p
- hsa-miR-142-3p
- hsa-miR-205-5p
- hsa-let-7b-5p
- hsa-miR-34a-5p
- hsa-miR-191-5p
- hsa-miR-93-3p
- hsa-miR-124-3p
- hsa-miR-374a-5p
- hsa-miR-154-5p
- hsa-miR-128-3p

microRNA set: positive regulation of long-chain fatty acid import across plasma membrane (GO:0010747)
